# positive regulation of eosinophil chemotaxis

Organism: Macaca mulatta
Source: Gene Ontology annotations
Aspect: biological process
Evidence codes: IEA electronic annotation

Any process that activates or increases the frequency, rate or extent of eosinophil chemotaxis.

Genes annotated directly (1):
- DAPK2 (death associated protein kinase 2): involved in, IEA

Identifier: GO:2000424
Parent terms: is a positive regulation of granulocyte chemotaxis; is a positive regulation of eosinophil migration; is a regulation of eosinophil chemotaxis
Regulates: positively regulates eosinophil chemotaxis
